Organism: Mus musculus
Source: Alliance of Genome Resources disease annotations
Evidence codes: IEA electronic annotation

Associated genes (29):
- H2-Q8 (histocompatibility 2, Q region locus 8): implicated via orthology, IEA based on HLA-B (Hsa)
- Adrb2 (adrenergic receptor, beta 2): implicated via orthology, IEA based on ADRB2 (Hsa)
- Il1rn (interleukin 1 receptor antagonist): marker via orthology, IEA based on IL1RN (Hsa)
- Crp (C-reactive protein, pentraxin-related): marker via orthology, IEA based on CRP (Hsa)
- H2-Q10 (histocompatibility 2, Q region locus 10): implicated via orthology, IEA based on HLA-B (Hsa)
- Ccl11 (C-C motif chemokine ligand 11): marker via orthology, IEA based on CCL11 (Hsa)
- Gc (vitamin D binding protein): implicated via orthology, IEA based on GC (Hsa)
- H2-M3 (histocompatibility 2, M region locus 3): implicated via orthology, IEA based on HLA-B (Hsa)
- Cd40 (CD40 antigen): marker via orthology, IEA based on CD40 (Hsa)
- Muc5ac (mucin 5, subtypes A and C, tracheobronchial/gastric): marker via orthology, IEA based on MUC5AC (Hsa)
- H2-K1 (histocompatibility 2, K1, K region): implicated via orthology, IEA based on HLA-B (Hsa)
- H2-Q4 (histocompatibility 2, Q region locus 4): implicated via orthology, IEA based on HLA-B (Hsa)
- H2-Q1 (histocompatibility 2, Q region locus 1): implicated via orthology, IEA based on HLA-B (Hsa)
- H2-Q2 (histocompatibility 2, Q region locus 2): implicated via orthology, IEA based on HLA-B (Hsa)
- Mbl2 (mannose-binding lectin (protein C) 2): implicated via orthology, IEA based on MBL2 (Hsa)
- Il1b (interleukin 1 beta): marker via orthology, IEA based on IL1B (Hsa)
- Il17a (interleukin 17A): implicated via orthology, IEA based on IL17A (Hsa)
- H2-M10.2 (histocompatibility 2, M region locus 10.2): implicated via orthology, IEA based on HLA-B (Hsa)
- H2-M10.4 (histocompatibility 2, M region locus 10.4): implicated via orthology, IEA based on HLA-B (Hsa)
- Cdhr3 (cadherin-related family member 3): implicated via orthology, IEA based on CDHR3 (Hsa)
- H2-T23 (histocompatibility 2, T region locus 23): implicated via orthology, IEA based on HLA-B (Hsa)
- Tap2 (transporter 2, ATP-binding cassette, sub-family B (MDR/TAP)): implicated via orthology, IEA based on TAP2 (Hsa)
- H2-L (histocompatibility 2, D region locus L): implicated via orthology, IEA based on HLA-B (Hsa)
- H2-M2 (histocompatibility 2, M region locus 2): implicated via orthology, IEA based on HLA-B (Hsa)
- H2-Q7 (histocompatibility 2, Q region locus 7): implicated via orthology, IEA based on HLA-B (Hsa)
- H2-Q6 (histocompatibility 2, Q region locus 6): implicated via orthology, IEA based on HLA-B (Hsa)
- H2-M10.1 (histocompatibility 2, M region locus 10.1): implicated via orthology, IEA based on HLA-B (Hsa)
- H2-D1 (histocompatibility 2, D region locus 1): implicated via orthology, IEA based on HLA-B (Hsa)
- Muc5b (mucin 5, subtype B, tracheobronchial): implicated via orthology, IEA based on MUC5B (Hsa)

Further genes annotated to more specific terms (32):
Ccl7, Sftpd, Ace, Tnfrsf1b, Cxcl11, Nod2, Nos3, Gzmc, Cd86, Csf2, Edn1, Gzmn, Nos2, Cxcl9, Il13, Tnfrsf1a, Cxcl10, Ccl22, Muc1, Gzmd, Ccl17, Ccl2, Gzme, Ccl5, Gzmf,
Tlr9, Gzmb, Il4, Scgb1a1, Mmp9, Gzmg, Foxp3

Disease: bronchiolitis
A lung disease that is an inflammation of the bronchioles, the smallest air passages of the lungs. It is caused by viruses and bacteria. The disease has symptom cough, has symptom wheezing, has symptom shortness of breath, has symptom fever, has symptom nasal flaring in infants and has symptom bluish skin due to lack of oxygen.
Identifier: DOID:2942
Synonyms: bronchiolitides
Parent terms: is a bronchitis; is a lung disease
Child terms with annotated genes: bronchiolitis obliterans (34)
